# FREM2

Organism: Homo sapiens
Source: miEAA, miRTarBase mature

microRNAs (26):
hsa-miR-3675-3p, hsa-miR-190a-3p, hsa-miR-3664-5p, hsa-miR-373-5p, hsa-miR-615-3p, hsa-miR-1277-5p, hsa-miR-493-5p, hsa-miR-6867-5p, hsa-miR-371b-5p, hsa-miR-223-5p, hsa-miR-5580-3p, hsa-miR-6888-3p, hsa-miR-6873-3p, hsa-miR-574-5p, hsa-miR-511-3p, hsa-miR-5011-5p, hsa-miR-3613-3p, hsa-miR-297, hsa-miR-3924, hsa-miR-3120-5p, hsa-miR-616-5p, hsa-miR-7110-3p, hsa-miR-6817-3p, hsa-miR-371a-5p, hsa-miR-372-5p,
hsa-miR-29c-3p
